SNORD3P1 (Homo sapiens): relations recorded in curated interaction databases

SNORD3P1 interacts with RIGI (BioGRID) [PMID 32513696].